Organism: Mus musculus
Source: MSigDB 2026.2.Mm, Mammalian Phenotype Ontology

Members (38):
- Mefv (Mediterranean fever)
- Yod1 (YOD1 deubiquitinase)
- Cfhr1 (complement factor H-related 1)
- Trim31 (tripartite motif-containing 31)
- Il10 (interleukin 10)
- Mir146 (microRNA 146)
- Il1r1 (interleukin 1 receptor, type I)
- Dusp11 (dual specificity phosphatase 11 (RNA/RNP complex 1-interacting))
- Colgalt2 (collagen beta(1-O)galactosyltransferase 2)
- Tbk1 (TANK-binding kinase 1)
- Il27ra (interleukin 27 receptor, alpha)
- Tnfaip8l2 (tumor necrosis factor, alpha-induced protein 8-like 2)
- Ldlr (low density lipoprotein receptor)
- Sectm1a (secreted and transmembrane 1A)
- Stx11 (syntaxin 11)
- Prf1 (perforin 1 (pore forming protein))
- Vsig4 (V-set and immunoglobulin domain containing 4)
- Atg16l1 (autophagy related 16 like 1)
- Ctse (cathepsin E)
- Pcsk1 (proprotein convertase subtilisin/kexin type 1)
- Gt(ROSA)26Sor (gene trap ROSA 26, Philippe Soriano)
- Socs2 (suppressor of cytokine signaling 2)
- Mep1a (meprin 1 alpha)
- Il10ra (interleukin 10 receptor, alpha)
- C3ar1 (complement component 3a receptor 1)
- Rab27a (RAB27A, member RAS oncogene family)
- Atp7b (ATPase, copper transporting, beta polypeptide)
- Ncoa3 (nuclear receptor coactivator 3)
- Nlrp3 (NLR family, pyrin domain containing 3)
- Ptpn6 (protein tyrosine phosphatase, non-receptor type 6)
- Ifngr1 (interferon gamma receptor 1)
- Adamdec1 (ADAM-like, decysin 1)
- Lif (leukemia inhibitory factor)
- Brd2 (bromodomain containing 2)
- Zdhhc12 (zinc finger, DHHC domain containing 12)
- Lacc1 (laccase domain containing 1)
- Nfe2l2 (nuclear factor, erythroid derived 2, like 2)
- Thbd (thrombomodulin)

Gene list: MP_INCREASED_CIRCULATING_INTERLEUKIN_1_BETA_LEVEL
increased in the amount in the blood of an interleukin-1 subtype that is synthesized as an inactive membrane-bound pro-protein on monocytes, macrophages and other cells; proteolytic processing of the precursor form by caspase 1 results in release of the active form of interleukin-1beta from the membrane
Exact source: MP:0008641
